Gene set: PMC6063915 F3
Species: Homo sapiens
Database: Enrichr library PFOCR Pathways 2023
Study: PMC6063915
Set type: genes read from a pathway figure of a published paper
Resource: https://pfocr.wikipathways.org/

Genes (19):
- ACAA2 (acetyl-CoA acyltransferase 2)
- ACADM (acyl-CoA dehydrogenase medium chain)
- ACADS (acyl-CoA dehydrogenase short chain)
- ACOX1 (acyl-CoA oxidase 1)
- ACSL3 (acyl-CoA synthetase long chain family member 3)
- ACSL4 (acyl-CoA synthetase long chain family member 4)
- ACSL5 (acyl-CoA synthetase long chain family member 5)
- ACSL6 (acyl-CoA synthetase long chain family member 6)
- APOE (apolipoprotein E)
- CYP8B1 (cytochrome P450 family 8 subfamily B member 1)
- DHCR24 (24-dehydrocholesterol reductase)
- EHHADH (enoyl-CoA hydratase and 3-hydroxyacyl CoA dehydrogenase)
- FDFT1 (farnesyl-diphosphate farnesyltransferase 1)
- GAB2 (GRB2 associated binding protein 2)
- HADH (hydroxyacyl-CoA dehydrogenase)
- HMGCR (3-hydroxy-3-methylglutaryl-CoA reductase)
- LDLR (low density lipoprotein receptor)
- PCSK9 (proprotein convertase subtilisin/kexin type 9)
- PPARA (peroxisome proliferator activated receptor alpha)
